# PMC4029184-1471-2407-13-585-S5.xlsx-All-eGFP Vs EWS WT1 WT1

Organism: Homo sapiens
Source: Enrichr library Rummagene transcription factors
Set type: gene sets mined from supplementary tables of open-access papers
Resource: https://rummagene.com/

Genes (129):
- ADORA1 (adenosine A1 receptor)
- ALOX5AP (arachidonate 5-lipoxygenase activating protein)
- ANO2 (anoctamin 2)
- AP3M2 (adaptor related protein complex 3 subunit mu 2)
- ARAP3 (ArfGAP with RhoGAP domain, ankyrin repeat and PH domain 3)
- ASCL1 (achaete-scute family bHLH transcription factor 1)
- ASIC3 (acid sensing ion channel subunit 3)
- B3GNT3 (UDP-GlcNAc:betaGal beta-1,3-N-acetylglucosaminyltransferase 3)
- C1QTNF1 (C1q and TNF related 1)
- C1S (complement C1s)
- C8orf44-SGK3 (C8orf44-SGK3 readthrough)
- CALB2 (calbindin 2)
- CALN1 (calneuron 1)
- CAMK2N1 (calcium/calmodulin dependent protein kinase II inhibitor 1)
- CBLN1 (cerebellin 1 precursor)
- CDA (cytidine deaminase)
- CDH6 (cadherin 6)
- CELA1 (chymotrypsin like elastase 1)
- CIB2 (calcium and integrin binding family member 2)
- CITED4 (Cbp/p300 interacting transactivator with ED-rich tail 4)
- CLDN11 (claudin 11)
- COL23A1 (collagen type XXIII alpha 1 chain)
- CPM (carboxypeptidase M)
- CPN1 (carboxypeptidase N subunit 1)
- CPNE6 (copine 6)
- CPZ (carboxypeptidase Z)
- CRYM (crystallin mu)
- CSDC2 (cold shock domain containing C2)
- CSN3 (casein kappa)
- CXADR (CXADR cell adhesion molecule)
- CXCL1 (C-X-C motif chemokine ligand 1)
- CXCL2 (C-X-C motif chemokine ligand 2)
- CXCL3 (C-X-C motif chemokine ligand 3)
- CXCR4 (C-X-C motif chemokine receptor 4)
- DMKN (dermokine)
- DRP2 (dystrophin related protein 2)
- EDARADD (EDAR associated via death domain)
- EFHD1 (EF-hand domain family member D1)
- ELFN1 (extracellular leucine rich repeat and fibronectin type III domain containing 1)
- EMILIN2 (elastin microfibril interfacer 2)
- EPGN (epithelial mitogen)
- EPHB1 (EPH receptor B1)
- FADS2 (fatty acid desaturase 2)
- G0S2 (G0/G1 switch 2)
- GAD1 (glutamate decarboxylase 1)
- GLDN (gliomedin)
- GRIK1 (glutamate ionotropic receptor kainate type subunit 1)
- GUCA2B (guanylate cyclase activator 2B)
- HCAR1 (hydroxycarboxylic acid receptor 1)
- HOMER2 (homer scaffold protein 2)
- HP (haptoglobin)
- HPR (haptoglobin-related protein)
- HS3ST3B1 (heparan sulfate-glucosamine 3-sulfotransferase 3B1)
- ICAM1 (intercellular adhesion molecule 1)
- ICAM2 (intercellular adhesion molecule 2)
- IGFBP4 (insulin like growth factor binding protein 4)
- IL11 (interleukin 11)
- IQSEC3 (IQ motif and Sec7 domain ArfGEF 3)
- ITGB4 (integrin subunit beta 4)
- IVL (involucrin)
- JAK2 (Janus kinase 2)
- KCNK5 (potassium two pore domain channel subfamily K member 5)
- KIT (KIT proto-oncogene, receptor tyrosine kinase)
- KLK14 (kallikrein related peptidase 14)
- KRTDAP (keratinocyte differentiation associated protein)
- LCE3A (late cornified envelope 3A)
- LCE3B (late cornified envelope 3B)
- LCE3C (late cornified envelope 3C)
- LCE3D (late cornified envelope 3D)
- LCE3E (late cornified envelope 3E)
- LGALS7 (galectin 7)
- LGALS7B (galectin 7B)
- LYG1 (lysozyme g1)
- MATN4 (matrilin 4)
- MEGF11 (multiple EGF like domains 11)
- MLF1 (myeloid leukemia factor 1)
- MRAS (muscle RAS oncogene homolog)
- MSX1 (msh homeobox 1)
- MYO18B (myosin XVIIIB)
- NFE2L3 (NFE2 like bZIP transcription factor 3)
- NIPAL2 (NIPA like domain containing 2)
- NTRK2 (neurotrophic receptor tyrosine kinase 2)
- ODAD1 (outer dynein arm docking complex subunit 1)
- PCBP3 (poly(rC) binding protein 3)
- PCDH17 (protocadherin 17)
- PCDH8 (protocadherin 8)
- PCSK6 (proprotein convertase subtilisin/kexin type 6)
- PDE10A (phosphodiesterase 10A)
- PDLIM3 (PDZ and LIM domain 3)
- PLP1 (proteolipid protein 1)
- PLXNA2 (plexin A2)
- POPDC1 (popeye domain cAMP effector 1)
- POPDC3 (popeye domain cAMP effector 3)
- PRG4 (proteoglycan 4)
- RAPGEF5 (Rap guanine nucleotide exchange factor 5)
- RASD2 (RASD family member 2)
- RAX (retina and anterior neural fold homeobox)
- RBP7 (retinol binding protein 7)
- SBSN (suprabasin)
- SEMA4A (semaphorin 4A)
- SEMA4F (ssemaphorin 4F)
- SERAC1 (serine active site containing 1)
- SERPING1 (serpin family G member 1)
- SEZ6L (seizure related 6 homolog like)
- SGK3 (serum/glucocorticoid regulated kinase family member 3)
- SLC11A1 (solute carrier family 11 member 1)
- SLC6A12 (solute carrier family 6 member 12)
- SLC6A3 (solute carrier family 6 member 3)
- SLC6A4 (solute carrier family 6 member 4)
- SLPI (secretory leukocyte peptidase inhibitor)
- SLURP1 (secreted LY6/PLAUR domain containing 1)
- SP5 (Sp5 transcription factor)
- SSTR2 (somatostatin receptor 2)
- STAC (SH3 and cysteine rich domain)
- STC1 (stanniocalcin 1)
- SYNJ2 (synaptojanin 2)
- TAC1 (tachykinin precursor 1)
- TEKT1 (tektin 1)
- TGFBI (transforming growth factor beta induced)
- TMEM35A (transmembrane protein 35A)
- TMEM51 (transmembrane protein 51)
- TSPAN32 (tetraspanin 32)
- VAMP5 (vesicle associated membrane protein 5)
- VSTM2B (V-set and transmembrane domain containing 2B)
- WHRN (whirlin)
- WNK4 (WNK lysine deficient protein kinase 4)
- WNT7B (Wnt family member 7B)
- ZCCHC12 (zinc finger CCHC-type containing 12)
- ZCCHC18 (zinc finger CCHC-type containing 18)

Study: PMC4029184
